# Hirschsprung Disease, Cardiac Defects, and Autonomic Dysfunction

Organism: Mus musculus
Source: miEAA, MNDR mature

microRNAs (1):
mmu-miR-146a-5p
